Organism: Mus musculus
Source: miEAA, NPInter precursor

microRNAs (1):
- mmu-mir-374b

microRNA set: NONMMUG004826
